# actin filament binding

Organism: Dictyostelium discoideum
Source: Gene Ontology annotations
Aspect: molecular function
Evidence codes: IBA biological aspect of ancestor; IDA direct assay; IEA electronic annotation; IMP mutant phenotype; ISS sequence or structural similarity; TAS traceable author statement

Binding to an actin filament, also known as F-actin, a helical filamentous polymer of globular G-actin subunits.

Genes annotated directly (60):
- efaAI (elongation factor 1 alpha): enables, IDA PMID:2404981; IEA
- hatA (actin binding protein): enables, IDA PMID:2914932; IEA; IBA
- coaA (actin binding protein): enables, IDA PMID:8293475; IBA
- myoM (Rac guanyl-nucleotide exchange factor): enables, IDA PMID:11208126
- myoK (class I myosin): enables, IDA PMID:10652255; IEA
- hspB (heat shock cognate protein Hsc70-1): enables, IDA (part of cellular response to heat) PMID:10483728
- ponB (ponticulin-related protein): enables, ISS PMID:12890554
- arpB (actin related protein 2): contributes to, IBA | enables, TAS PMID:15726806
- forC (actin binding protein): enables, IDA PMID:23906540; IBA
- abpA (actin binding protein A): enables, IDA PMID:6746725; IBA
- fimD (actin binding protein): enables, IEA; IBA; ISS PMID:16265631
- myoB (class I myosin): enables, IDA PMID:18089562; IDA PMID:8117689; IEA
- forH (actin binding protein): enables, IDA PMID:15908944; IBA
- DAip1 (WD40 repeat-containing protein): enables, IDA PMID:20668166; IBA
- arpC (actin related protein 3): contributes to, IBA | enables, TAS PMID:15726806
- cpnA (copine A): enables, IDA (part of cellular response to calcium ion) PMID:31330887
- abpE-1 (actin binding protein E): enables, IDA PMID:23699396; IBA
- mhcA (myosin II heavy chain): enables, IDA PMID:16982629; IDA PMID:18067324; IEA; IBA
- gxcB (RhoGEF domain-containing protein): enables, IDA PMID:16781009; IBA
- mkpA (MAP kinase phosphatase): enables, IEA
- myoD (class I myosin): enables, IDA PMID:8407927; IEA
- myoI (class VII unconventional myosin): enables, IDA PMID:21875595
- efaAII (elongation factor 1 alpha): enables, IDA PMID:2404981; IEA
- ctxA (actin binding protein): enables, IDA PMID:8752217; IBA
- talB (hypothetical protein): enables, IDA PMID:30946777; IEA
- pakB (PAKA subfamily protein kinase): enables, IDA PMID:23699396
- hatC (actin binding protein): enables, IEA; ISS; IBA
- arcB (actin related protein 2/3 complex, 34 kDa subunit): enables, TAS PMID:15726806; IBA
- arcE (actin related protein 2/3 complex, 16 kDa subunit): enables, TAS PMID:15726806
- abpE-2 (actin binding protein E): enables, IDA PMID:23699396; IBA
- fimA (actin binding protein): enables, IDA PMID:9017597; IEA; IBA
- DDB_G0281499 (vinculin-related protein): enables, IEA
- acpA (subunit of heterodimeric actin capping protein cap32/34): enables, IDA PMID:8982279; IBA
- myoC (class I myosin): enables, IDA PMID:21712373; IDA PMID:8143877; IEA
- sevA (hypothetical protein): enables, IDA PMID:15060630; IDA PMID:1591239; IEA; IBA
- comA (actin binding protein): enables, IDA PMID:3972891; IDA PMID:8408201; IDA PMID:8635456
- corA (WD-40 repeat-containing protein): enables, IDA PMID:1661669; IBA
- forA (actin binding protein): enables, IDA PMID:26415699; IBA
- hatB (actin binding protein): enables, IDA PMID:8832405; IEA; ISS; IBA
- DDB_G0283441 (hypothetical protein): enables, IMP PMID:25609090
- kif5 (kinesin family member 5): enables, IDA PMID:14623897
- forG (actin binding protein): enables, IDA PMID:27821733; IBA
- ponA (actin binding protein): enables, IDA PMID:18522444; IDA PMID:2060029; IDA PMID:3312238; IDA PMID:8432731
- acpB (subunit of heterodimeric actin capping protein cap32/34): enables, IDA PMID:8982279; IBA
- arcC (actin related protein 2/3 complex, 21 kDa subunit): contributes to, IBA | enables, TAS PMID:15726806
- ctxB (cortexillin II): enables, ISS PMID:8752217
- arcD (actin related protein 2/3 complex, 20 kDa subunit): enables, TAS PMID:15726806; IBA
- cbpA (calcium-binding protein): enables, IDA (part of cortical actin cytoskeleton) PMID:10896781
- vinA (vinculin A): enables, IDA PMID:21393547; IEA
- cofA (hypothetical protein): enables, TAS PMID:9118250; IBA
- mhkA (Alpha kinase family protein): enables, IDA PMID:11959103; IDA PMID:15545285; IDA PMID:16372899
- limC (LIM-type zinc finger-containing protein): enables, IDA PMID:12374734
- abpB (34 kDa actin-binding protein): enables, IDA PMID:6707016; IBA
- arcA (actin related protein 2/3 complex, 41 kDa subunit): enables, TAS PMID:15726806
- enlA (actin binding protein): enables, IEA; IBA; ISS PMID:16265631
- limD1 (LIM-type zinc finger-containing protein): enables, IDA PMID:12374734; IBA
- abpC (actin binding protein): enables, IDA PMID:9545201; IEA
- gefQ (Ras guanine nucleotide exchange factor Q): enables, IDA PMID:18504297
- myoJ (hypothetical protein): enables, IDA PMID:18650439
- corB (WD-40 repeat-containing protein): enables, IDA PMID:20071332; IBA

Genes annotated directly: enables, IBA (35):
abpD, ahhA, cbpB, cofB, cofC-1, cofC-2, cofD-1, cofD-2, cofE, cofF, DDB_G0267974, DDB_G0269824, DDB_G0270132, DDB_G0270134, DDB_G0277615, DDB_G0279449, DDB_G0281049, DDB_G0282859, DDB_G0283837, DDB_G0284957, DDB_G0289033, DDB_G0290575, DDB_G0290593, DDB_G0292450, DDB_G0293708,
DDB_G0295683, forB, forD, forE, forF, gapA, hipA, limE, rgaA, twfA

Genes annotated directly: enables, IEA; IBA (9):
- DDB_G0275731 (Ras GTPase activation domain-containing protein)
- frpA (actin binding protein)
- gnrA (gelsolin-related protein)
- gnrB (gelsolin-related protein)
- gnrC (gelsolin-related protein)
- vilA (hypothetical protein)
- vilB (hypothetical protein)
- vilC (hypothetical protein)
- vilD (hypothetical protein)

Genes annotated directly: enables, ISS (8):
ponC1, ponE, ponC4, ponD, ponC2, ponC5, cmr, ponC3

Identifier: GO:0051015
Synonyms: F-actin binding
Parent terms: is a actin binding; is a protein-containing complex binding
